# Ezh1

Organism: Mus musculus
Source: miEAA, TransmiR Transcription factors precursor

microRNAs (5):
mmu-mir-5103, mmu-mir-8105, mmu-mir-6236, mmu-mir-760, mmu-mir-101c
